Organism: Homo sapiens
Source: Enrichr library GeneSigDB
Set type: gene signatures transcribed from tables of published papers
Resource: https://pubmed.ncbi.nlm.nih.gov/22110038/

Genes (190):
AC006156.2, AC011479.3, AC107016.1, ACOT13, ACTA2, ACTN1, ACVR1B, AKAP12, AL354953.1, AL391261.2, AL513282.2, ANKRD28, ANP32B, AP000354.4, APOA4, APOC4, ARHGAP29, ARNT2, ARSF, ASPHD1, ATP1A2, ATP6AP1, ATP6V1B2, B4GALT6, BAD,
BANF1, BCKDK, BIK, BIN1, BLTP2, BRD2, CALD1, CALU, CAPN1, CAPZA2, CAV1, CCDC88C, CCS, CD24P4, CD59, CDC42EP3, CDKN2A, CFL1, CLDN3, CNN3, COL1A2, CPNE1, CSPG4, CSTB, CTD-2309M13.1,
CXCR5, CYBA, CYP27A1, DAP3, DDR2, DDX5, DENND2B, DLG3, DOHH, DSP, EEF1A1P11, EGFR, EIF4A2, EIF5B, ENSA, EPCAM, ESD, ETS2, EZR, FAM13C, FANCA, FCMR, FEZ1, FIBP, FKBP2,
FLNB, FLT1, FOXD1, FTSJ1, GABRA3, GAS1, GGCX, GNB2, GPM6B, GPNMB, GRIK5, GSN, GYPC, HMGN3, HTR2B, ID1, ID4, IFNA10, IFT140, INPP5A, KBTBD11, KIF22, KLF5, KLF9, KRT7,
KRT8, LAMA5, LCN2, LIMK2, LPP, LY96, MAD2L1BP, MARCKS, MEST, MIA, MINDY2, MISP, MITF, MLANA, NBEAL2, NBR1, NCK2, NRP2, PAN2, PCGF1, PDE5A, PDLIM4, PDXK, PDZRN3, PEG10,
PHLDB1, PIKFYVE, PITPNM1, PKP2, PKP3, PLLP, PLOD3, PLP1, PMP22, PODXL, POTEE, PPP2R1A, PRR5, PSAP, PSMB6, PXDC1, RAB40C, RCAN1, RNF144A, RP11-151J4.2, RP5-1132H15.4, RPS9, SASH1, SCHIP1, SCRN1,
SETD2, SGCD, SGCE, SH3GL1, SLC23A2, SLC25A17, SLC25A36, SLC6A1, SLC6A8, SMARCA1, SNAI2, SNORA11, SNRPF, SSR4, STK25, STXBP1, SYNGR2, TCAP, TEX261, TIAL1, TK1, TLE1, TMEM184B, TPST1, TSPAN4,
TSR1, TTR, TUBB, TUBB3, TUBB4A, WBP4, ZC3H7B, ZCCHC24, ZEB2, ZKSCAN1, ZNF185, ZNF337, ZNF516, ZNF629, ZSWIM7

Gene set: 18024211-Webtable1
Study: PMID:18024211
